# regulation of synaptic vesicle exocytosis (GO:2000300)

Organism: Homo sapiens
Source: miEAA, GO Annotations indirect mature

microRNAs (171):
hsa-miR-3615, hsa-miR-155-5p, hsa-miR-582-3p, hsa-miR-548az-5p, hsa-miR-3180, hsa-miR-451a, hsa-miR-329-3p, hsa-miR-4295, hsa-miR-6079, hsa-miR-4676-5p, hsa-miR-15b-5p, hsa-miR-6748-5p, hsa-miR-301a-3p, hsa-miR-375-3p, hsa-miR-3180-3p, hsa-miR-21-5p, hsa-miR-658, hsa-miR-3159, hsa-miR-1304-5p, hsa-miR-107, hsa-miR-4775, hsa-miR-633, hsa-miR-324-3p, hsa-miR-3918, hsa-miR-30e-5p,
hsa-miR-6838-5p, hsa-miR-936, hsa-miR-340-5p, hsa-miR-5000-5p, hsa-miR-1908-5p, hsa-miR-18b-5p, hsa-miR-195-5p, hsa-miR-376b-3p, hsa-miR-500a-5p, hsa-miR-16-5p, hsa-miR-7-5p, hsa-miR-16-2-3p, hsa-miR-4310, hsa-miR-148b-3p, hsa-miR-18a-5p, hsa-miR-613, hsa-miR-5590-3p, hsa-miR-548x-3p, hsa-miR-6745, hsa-miR-548j-3p, hsa-miR-2467-5p, hsa-miR-6873-3p, hsa-miR-1915-3p, hsa-miR-301b-3p, hsa-miR-575,
hsa-miR-5587-3p, hsa-miR-6787-5p, hsa-miR-3666, hsa-miR-7159-5p, hsa-miR-4685-5p, hsa-miR-5197-3p, hsa-miR-4290, hsa-miR-1-3p, hsa-miR-335-5p, hsa-miR-6125, hsa-miR-548am-3p, hsa-miR-421, hsa-miR-205-5p, hsa-miR-376a-3p, hsa-miR-152-3p, hsa-miR-33a-5p, hsa-miR-186-5p, hsa-miR-130b-3p, hsa-miR-130a-3p, hsa-miR-1247-5p, hsa-miR-142-5p, hsa-miR-3196, hsa-miR-6499-3p, hsa-miR-3155b, hsa-miR-362-5p,
hsa-miR-30c-5p, hsa-miR-335-3p, hsa-miR-6837-5p, hsa-miR-362-3p, hsa-miR-663a, hsa-miR-1305, hsa-miR-3907, hsa-miR-7157-5p, hsa-miR-582-5p, hsa-miR-125a-5p, hsa-miR-30a-5p, hsa-miR-455-3p, hsa-miR-6868-3p, hsa-miR-6817-3p, hsa-miR-505-3p, hsa-miR-3667-3p, hsa-miR-125b-5p, hsa-miR-1976, hsa-miR-328-3p, hsa-miR-361-3p, hsa-miR-25-5p, hsa-miR-4520-3p, hsa-miR-424-5p, hsa-miR-3185, hsa-miR-371b-3p,
hsa-miR-3065-3p, hsa-miR-3941, hsa-miR-148a-3p, hsa-miR-6766-5p, hsa-miR-30b-5p, hsa-miR-516a-5p, hsa-miR-6516-5p, hsa-miR-4286, hsa-miR-454-3p, hsa-miR-603, hsa-miR-103a-3p, hsa-miR-7110-3p, hsa-miR-3188, hsa-miR-615-3p, hsa-miR-3690, hsa-miR-548aq-3p, hsa-miR-548aj-3p, hsa-miR-6807-5p, hsa-miR-8071, hsa-miR-3138, hsa-miR-548t-5p, hsa-miR-195-3p, hsa-miR-101-3p, hsa-miR-770-5p, hsa-miR-4712-5p,
hsa-miR-3166, hsa-miR-6764-5p, hsa-miR-216b-5p, hsa-miR-6816-5p, hsa-miR-3133, hsa-miR-1825, hsa-miR-500b-5p, hsa-miR-15a-5p, hsa-miR-5582-3p, hsa-miR-4753-3p, hsa-miR-497-5p, hsa-miR-4257, hsa-miR-130b-5p, hsa-miR-206, hsa-miR-6756-5p, hsa-miR-484, hsa-miR-93-5p, hsa-miR-218-5p, hsa-miR-4796-3p, hsa-miR-6884-5p, hsa-miR-363-5p, hsa-miR-377-5p, hsa-miR-2355-5p, hsa-miR-7854-3p, hsa-miR-744-5p,
hsa-miR-3155a, hsa-miR-548ah-3p, hsa-miR-6734-3p, hsa-miR-485-5p, hsa-miR-548ae-3p, hsa-miR-4483, hsa-miR-95-5p, hsa-miR-6128, hsa-miR-8485, hsa-miR-4254, hsa-miR-30d-5p, hsa-miR-1293, hsa-miR-508-3p, hsa-miR-1307-3p, hsa-miR-4735-3p, hsa-miR-6086, hsa-miR-3975, hsa-miR-6730-5p, hsa-miR-19b-3p, hsa-miR-6765-5p, hsa-miR-665
